Organism: Canis lupus familiaris
Source: Gene Ontology annotations
Aspect: molecular function
Evidence codes: IEA electronic annotation

Genes annotated directly (1):
- NKX3-1 (NK3 homeobox 1): enables, IEA

GO term: MADS box domain binding
Binding to a MADS box domain, a protein domain that encodes the DNA-binding MADS domain. The MADS domain binds to DNA sequences of high similarity to the motif CC[A/T]6GG termed the CArG-box. MADS-domain proteins are generally transcription factors. The length of the MADS-box is in the range of 168 to 180 base pairs.
Identifier: GO:0097162
Parent terms: is a protein domain specific binding
